Organism: Homo sapiens
Source: SMPDB, Enrichment Map gene sets

Genes (14):
AGL, Amy2, GCK, GPI, GUSB, GYS2, HK2, PGM1, PGM2L1, PYGL, SI, UGDH, UGP2, Ugt2b1

Pathway: Glycogenosis, Type IV. Amylopectinosis, Anderson Disease
Identifier: SMP0120837
